Curated gene-disease associations, Comparative Toxicogenomics Database
Organism: Homo sapiens

Spondylometaphyseal dysplasia, Sedaghatian type: GPX4 (OMIM 250220)
Spongiform Encephalopathy with Neuropsychiatric Features: PRNP (OMIM 606688)
Stargardt Disease: ABCA4 (OMIM 248200)
Stargardt disease 3: ELOVL4 (OMIM 600110)
Stargardt disease 4: PROM1 (OMIM 603786)
Starvation: MAP1LC3B (PMID 26483381); SQSTM1 (PMID 26483381); TDO2 (PMID 7306070)
Steatocystoma Multiplex: KRT17 (OMIM 184500)
Stickler Syndrome, Type I, Nonsyndromic Ocular: COL2A1 (OMIM 609508)
Stickler syndrome, type 1: COL2A1 (OMIM 108300)
Stickler syndrome, type 2: COL11A1 (OMIM 604841)
Stiff Skin Syndrome: FBN1 (OMIM 184900)
Stomach Diseases: ANXA1 (PMID 15472012); GCG (PMID 17891687)
Stomatocytosis I: RHAG (OMIM 185000)
Stomatognathic Diseases: FADD (PMID 17656375); FGF3 (PMID 17656375)
Stomatognathic System Abnormalities: RUNX2 (PMID 20357738)
Stress Disorders, Post-Traumatic: CNR1 (PMID 34262461); CNR2 (PMID 34262461)
Stress Disorders, Traumatic: CACNA1C (PMID 28696432)
Striatal Degeneration, Autosomal Dominant: PDE8B (OMIM 609161)
Striatonigral degeneration infantile: NUP62 (OMIM 271930)
Strudwick syndrome: COL2A1 (OMIM 184250)
Stupor: TRH (PMID 416961, 8690305)
Sturge-Weber Syndrome: GNAQ (PMID 23656586)
Stuttering: CNTNAP2 (PMID 21108403)
Stuve-Wiedemann syndrome: LIFR (PMID 19603067)
Subcutaneous panniculitis-like T-cell lymphoma: HAVCR2 (PMID 30374066)
Succinyl-CoA:3-oxoacid CoA transferase deficiency: OXCT1 (OMIM 245050)
Sucrase-isomaltase deficiency, congenital: SI (OMIM 222900)
Sudden Infant Death with Dysgenesis of the Testes Syndrome: TSPYL1 (OMIM 608800)
Sulfite oxidase deficiency: SUOX (OMIM 272300)
Sunburn: ERCC2 (PMID 17470448)
Superior Vena Cava Syndrome: PTHLH (PMID 12358896)
Supratentorial Neoplasms: PMS2 (PMID 15077197)
Surfactant Metabolism Dysfunction, Pulmonary, 1: SFTPB (OMIM 265120)
Surfactant Metabolism Dysfunction, Pulmonary, 2: SFTPC (OMIM 610913)
Surfactant Metabolism Dysfunction, Pulmonary, 3: ABCA3 (OMIM 610921)
Surfactant Metabolism Dysfunction, Pulmonary, 4: CSF2RA (OMIM 300770)
Sveinsson Chorioretinal Atrophy: TEAD1 (OMIM 108985)
Sweat Gland Neoplasms: TP63 (PMID 20740144)
Syndactyly Cenani Lenz type: LRP4 (OMIM 212780)
Syndactyly, Mesoaxial Synostotic, with Phalangeal Reduction: BHLHA9 (OMIM 609432)
